Gene set: Mycobacterium tuberculosis susceptibility to infection by
Species: Homo sapiens
Database: Enrichr library Rare Diseases GeneRIF ARCHS4 Predictions
Set type: genes associated with a disease
Resource: https://www.ncbi.nlm.nih.gov/gene/about-generif

Genes (200):
ABTB1 ACSL1 ADA2 ADAM8 ADCY7 ADGRE2 ADGRE5 ALOX5 AOAH AP5B1 APBB1IP APOBR AQP9 ARAP1 ARHGAP25 ARHGAP27 ARHGAP30 ARHGAP45 ARRB2 BCL3 C3AR1 C5AR1 CCDC88B CCR1 CCR5
CD14 CD300LB CD4 CD53 CD68 CD86 CDC42SE1 CEACAM3 CEBPB CFP CHST15 CLEC4E CLEC7A CORO1A CSF2RB CTSS CTSZ CYBA CYBB CYTH1 CYTH4 DOCK2 DOCK8 DOK3 DPEP2
EFHD2 EHBP1L1 EHD1 ELF4 ELL EMILIN2 EVI2B FCER1G FCGR2C FCGR3A FCGRT FGL2 FGR FMNL1 FPR1 FPR2 GBP2 GLT1D1 GMIP GNAI2 GPSM3 GRN HCK HCLS1 HK3
HLA-A HLA-B HLA-C HLA-DRB1 HLA-E HRH2 IFI30 IFNGR2 IGSF6 IL10RA IL17RA IL6R IRF1 IRF5 IRF9 ITGAM ITGAX LAPTM5 LCP1 LCP2 LGALS9 LILRA1 LILRA2 LILRA6 LILRB1
LILRB2 LILRB3 LILRB4 LITAF LRRC25 LSP1 LYN MAN2B1 MGAT1 MOB3A MPEG1 MX2 MYD88 MYO1F MYO1G MYO9B NADK NCF1 NCF1B NCF1C NCF2 NCF4 NCKAP1L NFAM1 NFKB2
NINJ1 NLRC4 NOD2 NPL OSCAR P2RY13 PARP14 PARVG PIK3AP1 PIK3CD PIK3R5 PILRA PLBD1 PLCB2 PLEKHO1 PLEKHO2 PPM1M PPP1R18 PRKCD PTAFR PTPN6 PTPRE RASSF5 RELB RELT
RHOG RIN3 RNF149 RNF19B RPS6KA1 SAMHD1 SBNO2 SECTM1 SH3BP1 SIGLEC1 SIGLEC14 SIGLEC5 SIGLEC9 SIRPA SIRPB1 SIRPB2 SLC11A1 SLC15A3 SLC43A2 SMAP2 SPI1 SQOR STAT6 STX11 STXBP2
TAP1 TBXAS1 TCIRG1 TFEB THEMIS2 TLR1 TLR2 TLR4 TLR8 TMEM127 TNFAIP2 TNFRSF14 TNFRSF1B TNIP1 TREM1 TRIM25 TYMP TYROBP UNC93B1 VASP VAV1 VSIR WAS WIPF1 ZDHHC18
